Organism: Homo sapiens
Source: Human Phenotype Ontology gene annotations

Genes with this phenotype in their diseases (5):
- ATP13A2 (ATPase cation transporting 13A2): Kufor-Rakeb syndrome (ORPHA:306674, occasional)
- MAPT (microtubule associated protein tau): supranuclear palsy, progressive, 1 (OMIM:601104)
- PANK2 (pantothenate kinase 2): pantothenate kinase-associated neurodegeneration (OMIM:234200)
- PLA2G6 (phospholipase A2 group VI): PLA2G6-related neurodegeneration, adult-onset (ORPHA:199351, frequent); autosomal recessive Parkinson disease 14 (OMIM:612953, 1/3)
- SYNJ1 (synaptojanin 1): early-onset Parkinson disease 20 (OMIM:615530, 1/2)

Phenotype: Eyelid apraxia
Identifier: HP:0000658
Synonyms: Difficulty opening the eyelids
Parent terms: is a Apraxia; is a Abnormal eyelid physiology
